Gene set: SWI/SNF complex
Species: Homo sapiens
Database: Harmonizome dataset GO Cellular Component Annotations 2025
Description: A SWI/SNF-type complex that contains nine or more proteins, including both conserved (core) and nonconserved components; the Swi2/Snf2 ATPase is one of the core components. (Gene Ontology, GO_0016514)
Link: http://amigo.geneontology.org/amigo/term/GO:0016514
Set type: cellular component
Association: gene-cellular component associations from curated gene annotations
Measurement: association by literature curation

Genes (30):
ACTL6A, ACTL6B, ARID1A, ARID1B, ARID2, BCL11A, BCL11B, BCL7A, BCL7B, BCL7C, BICRA, BICRAL, BRD9, DPF2, DPF3, NCR1, PBRM1, PHF10, POTEF, RB1, SMARCA2, SMARCA4, SMARCB1, SMARCC1, SMARCC2,
SMARCD1, SMARCD2, SMARCD3, SMARCE1, SS18
